Compound: OXYPHENCYCLIMINE
Species: Homo sapiens
Database: Probes & Drugs

Targets (10):
- LMNA (lamin A/C): biochemical pActivity 5.08
- HRH1 (histamine receptor H1): biochemical pActivity 6.0
- CHRM1 (cholinergic receptor muscarinic 1): antagonist; biochemical pActivity 7.72
- SLC29A1 (solute carrier family 29 member 1 (Augustine blood group)): biochemical pActivity 4.56
- CYP3A4 (cytochrome P450 family 3 subfamily A member 4): biochemical pActivity 5.1
- PTPN11 (protein tyrosine phosphatase non-receptor type 11): biochemical pActivity 6.5
- CHRM3 (cholinergic receptor muscarinic 3): antagonist; drug target
- CHRM2 (cholinergic receptor muscarinic 2): antagonist; biochemical pActivity 7.58; cellular pActivity 7.16
- CHRM5 (cholinergic receptor muscarinic 5): binding agent
- KCNH2 (potassium voltage-gated channel subfamily H member 2): biochemical pActivity 5.42
